# nonpapillary renal cell carcinoma (part 1 of 2)

Organism: Rattus norvegicus
Source: Rat Genome Database disease ontology annotations
Evidence codes: ISO sequence orthology; ISS sequence or structural similarity

A hereditary renal cell carcinoma that has material basis in a loss of 3p13-pter sequences.

Genes annotated directly (288):
- Aars2: ISO from ClinVar PMID:25741868
- Abca1: ISO from ClinVar PMID:15935359
- Acot9: ISO from ClinVar PMID:25741868
- Acox1 (acyl-CoA oxidase 1): ISO from ClinVar PMID:28492532
- Acsf3: ISO from ClinVar PMID:28492532
- Acsl4: ISO from ClinVar PMID:25741868
- Actn4: ISO from ClinVar PMID:25741868
- Agl: ISO from ClinVar PMID:17576681
- Akt1 (AKT serine/threonine kinase 1): ISO from ClinVar PMID:25741868
- Ank2: ISO from ClinVar PMID:25741868
- Anxa11: ISO from ClinVar PMID:25741868
- Ap5z1: ISO from ClinVar PMID:25741868
- Arhgef9: ISO from ClinVar PMID:28492532
- Atp6ap2: ISO from ClinVar PMID:28492532
- Atp6v0a4: ISO from ClinVar PMID:25741868
- Atrn: ISO from ClinVar PMID:25741868
- Bbs5: ISO from ClinVar PMID:25741868
- Bcor: ISO from ClinVar PMID:28492532
- Bgn: ISO from ClinVar PMID:25741868
- Birc2: ISO from ClinVar PMID:25741868
- Bmp1: ISO from ClinVar PMID:28492532
- Brwd3 (bromodomain and WD repeat domain containing 3): ISO from ClinVar PMID:30628072
- C1qc: ISO from ClinVar PMID:25741868
- Cacna1s: ISO from ClinVar PMID:25741868
- Cask: ISO from ClinVar PMID:25741868
- Casz1: ISO from ClinVar PMID:25741868
- Ccdc88c: ISO from ClinVar PMID:18414213
- Ccm2: ISO from ClinVar PMID:25741868
- Cd101: ISO from ClinVar PMID:25741868
- Cd36: ISO from ClinVar PMID:25741868
- Cd46: ISO from ClinVar PMID:25741868
- Cdc14a: ISO from ClinVar PMID:24033266
- Cdkl5: ISO from ClinVar PMID:28492532
- Cep63: ISO from ClinVar PMID:18414213
- Cfap418: ISO from ClinVar PMID:28492532
- Clcn2: ISO from ClinVar PMID:15505175
- Clcn4: ISO from ClinVar PMID:25741868
- Clcnkb: ISO from ClinVar PMID:11102542
- Cldn19: ISO from ClinVar PMID:25741868
- Clpb: ISO from ClinVar PMID:25741868
- Cntn6: ISO from ClinVar PMID:25741868
- Cntnap2: ISO from ClinVar PMID:18414213
- Coasy (Coenzyme A synthase): ISO from ClinVar PMID:25741868
- Cog2: ISO from ClinVar PMID:25741868
- Col4a1: ISO from ClinVar PMID:25741868
- Col4a2 (collagen type IV alpha 2 chain): ISO from ClinVar PMID:25741868
- Col4a5: ISO from ClinVar PMID:10094548
- Col4a6: ISO from ClinVar PMID:25741868
- Col6a1: ISO from ClinVar PMID:25741868
- Col6a2: ISO from ClinVar PMID:15689448
- Col6a3: ISO from ClinVar PMID:24033266
- Col6a5 (collagen type VI alpha 5 chain): ISO from ClinVar PMID:25741868
- Coq8a: ISO from ClinVar PMID:26467025
- Cox20: ISO from ClinVar PMID:28492532
- Cplane1: ISO from ClinVar PMID:25741868
- Cpt1a: ISO from ClinVar PMID:17576681
- Cpt2: ISO from ClinVar PMID:10090476
- Cr2: ISO from ClinVar PMID:28492532
- Ctnna1 (catenin alpha 1): ISO from ClinVar PMID:28492532
- Cul4b: ISO from ClinVar PMID:28492532
- Cybb: ISO from ClinVar PMID:16199547
- Dbt: ISO from ClinVar PMID:25741868
- Dcdc2a: ISO from ClinVar PMID:28492532
- Dctn1: ISO from ClinVar PMID:19506225
- Ddx3x: ISO from ClinVar PMID:22722829
- Depdc5: ISO from ClinVar PMID:25741868
- Diaph1: ISO from ClinVar PMID:28492532
- Diaph3: ISO from ClinVar PMID:17576681
- Dld (dihydrolipoamide dehydrogenase): ISO from ClinVar PMID:25741868
- Dmd: ISO from ClinVar PMID:16077730
- Dnah11 (dynein, axonemal, heavy chain 11): ISO from ClinVar PMID:24033266
- Dnajb11: ISO from ClinVar PMID:25741868
- Dnajc13: ISO from ClinVar PMID:25741868
- Dnase1l3: ISO from ClinVar PMID:25741868
- Dnmt1: ISO from ClinVar PMID:25741868
- Dock8: ISO from ClinVar PMID:24033266
- Dpyd: ISO from ClinVar PMID:10071185
- Drc4: ISO from ClinVar PMID:28492532
- Dscaml1: ISO from ClinVar PMID:25741868
- Dsg2: ISO from ClinVar PMID:25741868
- Dync2h1: ISO from ClinVar PMID:24033266
- Dync2i2: ISO from ClinVar PMID:28492532
- Egf: ISO from ClinVar PMID:25741868
- Ehmt1: ISO from ClinVar PMID:25741868
- Eif4g1: ISO from ClinVar PMID:25741868
- Eln: ISO from ClinVar PMID:11175284
- Eogt: ISO from ClinVar PMID:25741868
- Esco2: ISO from ClinVar PMID:25741868
- Ext1: ISO from ClinVar PMID:25741868
- F13a1: ISO from ClinVar PMID:16543965
- F8: ISO from ClinVar PMID:16786531
- Fancb: ISO from ClinVar PMID:28492532
- Fat1: ISO from ClinVar PMID:25741868
- Flcn: ISO from ClinVar PMID:12204536; ISS from MouseDO
- Flna: ISO from ClinVar PMID:28492532
- Flt4: ISO from ClinVar PMID:25741868
- Frem1: ISO from ClinVar PMID:25741868
- G6pd: ISO from ClinVar PMID:18066402
- Gabrg2: ISO from ClinVar PMID:17576681
- Gjb2: ISO from ClinVar PMID:12792423
- Gk: ISO from ClinVar PMID:25741868
- Gldc: ISO from ClinVar PMID:25741868
- Gpd1: ISO from ClinVar PMID:28492532
- Gpt2: ISO from ClinVar PMID:25741868
- Gria3: ISO from ClinVar PMID:28492532
- Hadhb: ISO from ClinVar PMID:25741868
- Hbb-b1: ISO from ClinVar PMID:15008262
- Hcfc1: ISO from ClinVar PMID:28492532
- Hk1 (hexokinase 1): ISO from ClinVar PMID:25741868
- Hnf1a: ISO from ClinVar PMID:10027594
- Hnf1b (HNF1 homeobox B): ISO from ClinVar PMID:10672455
- Homer2: ISO from ClinVar PMID:25741868
- Hydin: ISO from ClinVar PMID:25741868
- Ids: ISO from ClinVar PMID:10215411
- Igsf1: ISO from ClinVar PMID:28492532
- Ikbkb: ISO from ClinVar PMID:28492532
- Il1rapl1: ISO from ClinVar PMID:28492532
- Il2rg: ISO from ClinVar PMID:17576681
- Insl3: ISO from ClinVar PMID:25741868
- Iqsec2: ISO from ClinVar PMID:17576681
- Irf6: ISO from ClinVar PMID:19449419
- Itga7: ISO from ClinVar PMID:24033266
- Itsn2: ISO from ClinVar PMID:28492532
- Kank1: ISO from ClinVar PMID:25741868
- Kdm5c: ISO from ClinVar PMID:28492532
- Kdm6a: ISO from ClinVar PMID:16199547
- Kif26b: ISO from ClinVar PMID:25741868
- Kit: ISO from ClinVar PMID:25741868
- Lama5: ISO from ClinVar PMID:25741868
- Lct: ISO from ClinVar PMID:25741868
- Lrba: ISO from ClinVar PMID:25741868
- Lrp5: ISO from ClinVar PMID:15024691
- Lss: ISO from ClinVar PMID:25741868
- Lyst: ISO from ClinVar PMID:24033266
- Mag: ISO from ClinVar PMID:25741868
- Map3k6: ISO from ClinVar PMID:25741868
- Map3k7: ISO from ClinVar PMID:28492532
- Mbd4: ISO from ClinVar PMID:25741868
- Mccc2: ISO from ClinVar PMID:16835865
- Mecom: ISO from ClinVar PMID:25741868
- Med12: ISO from ClinVar PMID:25741868
- Mfap5: ISO from ClinVar PMID:25741868
- Mlh1: ISO from ClinVar PMID:25741868
- Mme: ISO from ClinVar PMID:25741868
- Mpzl2: ISO from ClinVar PMID:25741868
- Mrpl3 (mitochondrial ribosomal protein L3): ISO from ClinVar PMID:25741868
- Mtm1: ISO from ClinVar PMID:10063835
- Myh11: ISO from ClinVar PMID:25741868
- Myh7: ISO from ClinVar PMID:24033266
- Mylk2: ISO from ClinVar PMID:28492532
- Myo3a: ISO from ClinVar PMID:24033266
- Ndrg1: ISO from ClinVar PMID:25741868
- Ndufaf5: ISO from ClinVar PMID:16199547
- Ndufs2: ISO from ClinVar PMID:17576681
- Ndufs4: ISO from ClinVar PMID:28492532
- Ndufv3: ISO from ClinVar PMID:24033266
- Nedd4l: ISO from ClinVar PMID:25741868
- Nexmif: ISO from ClinVar PMID:17576681
- Nfat5: ISO from ClinVar PMID:28492532
- Nfatc1: ISO from ClinVar PMID:25741868
- Nlrp1a: ISO from ClinVar PMID:25741868
- Nod2: ISO from ClinVar PMID:11875755
- Notch1: ISO from ClinVar PMID:15472075
- Notch3: ISO from ClinVar PMID:20038773
- Npc1: ISO from ClinVar PMID:25741868
- Nprl3: ISO from ClinVar PMID:25741868
- Nsmf (NMDA receptor synaptonuclear signaling and neuronal migration factor): ISO from ClinVar PMID:25741868
- Ntrk1: ISO from ClinVar PMID:25741868
- Nus1: ISO from ClinVar PMID:28492532
- Ocrl: ISO from ClinVar PMID:25741868
- Ofd1: ISO from ClinVar PMID:28492532
- Ogdh: ISO from ClinVar PMID:28492532
- Ogt: ISO from ClinVar PMID:18818698
- Otc: ISO from ClinVar PMID:17565723
- Otof: ISO from ClinVar PMID:19250381
- P3h1: ISO from ClinVar PMID:25741868
- P3h2: ISO from ClinVar PMID:28492532
- Pacs2: ISO from ClinVar PMID:25741868
- Pbrm1: ISO from ClinVar PMID:25741868
- Pc: ISO from ClinVar PMID:23973720
- Pcca: ISO from ClinVar PMID:28492532
- Pccb: ISO from ClinVar PMID:25741868
- Pde6b: ISO from ClinVar PMID:25741868
- Pdgfra: ISO from ClinVar PMID:20169295
- Pdgfrb: ISO from ClinVar PMID:25741868
- Pdha1 (pyruvate dehydrogenase E1 subunit alpha 1): ISO from ClinVar PMID:21914562
- Pex1: ISO from ClinVar PMID:25741868
- Pex26: ISO from ClinVar PMID:25741868
- Pex5: ISO from ClinVar PMID:25741868
- Pgap1: ISO from ClinVar PMID:25741868
- Phgdh: ISO from ClinVar PMID:25741868
- Phka1: ISO from ClinVar PMID:15637709
- Phka2: ISO from ClinVar PMID:32387637
- Phyh: ISO from ClinVar PMID:14974078
- Phykpl: ISO from ClinVar PMID:25741868
- Piga: ISO from ClinVar PMID:10087994
- Pigg: ISO from ClinVar PMID:25741868
- Pigt: ISO from ClinVar PMID:25741868
- Pkhd1: ISO from ClinVar PMID:12874454
- Plg: ISO from ClinVar PMID:25741868
- Pls3: ISO from ClinVar PMID:25741868
- Plxna3 (plexin A3): ISO from ClinVar PMID:25741868
- Pnpla8: ISO from ClinVar PMID:25741868
- Pole (DNA polymerase epsilon, catalytic subunit): ISO from ClinVar PMID:25741868
- Polr3a: ISO from ClinVar PMID:25741868
- Pomt1: ISO from ClinVar PMID:18414213
- Por: ISO from ClinVar PMID:28492532
- Porcn: ISO from ClinVar PMID:17546030
- Ppib: ISO from ClinVar PMID:25741868
- Prkdc: ISO from ClinVar PMID:25741868
- Prkra: ISO from ClinVar PMID:25741868
- Pten: ISO from ClinVar PMID:17873119
- Ptgs1: ISO from ClinVar PMID:25741868
- Ptpro: ISO from ClinVar PMID:25741868
- Pts: ISO from ClinVar PMID:11438997
- Pum1: ISO from ClinVar PMID:25741868
- Rab3gap2: ISO from ClinVar PMID:25741868
- Rars2: ISO from ClinVar PMID:16199547
- Rbbp8: ISO from ClinVar PMID:16199547
- Rig1: ISO from ClinVar PMID:25741868
- Rnaseh1: ISO from ClinVar PMID:25741868
- Rnaseh2c: ISO from ClinVar PMID:25500883
- Robo1: ISO from ClinVar PMID:25741868
- Rpgr: ISO from ClinVar PMID:15364249
- Rps6ka3: ISO from ClinVar PMID:10094187
- Rtn2: ISO from ClinVar PMID:25741868
- Sbds: ISO from ClinVar PMID:12496757
- Scn2a: ISO from ClinVar PMID:25741868
- Sdha: ISO from ClinVar PMID:25741868
- Sec24d: ISO from ClinVar PMID:25741868
- Sec63: ISO from ClinVar PMID:25741868
- Sema3c: ISO from ClinVar PMID:25741868
- Septin9: ISO from ClinVar PMID:25741868
- Serpina1: ISO from ClinVar PMID:10194472
- Sh2d1a: ISO from ClinVar PMID:11049992
- Sigmar1: ISO from ClinVar PMID:16199547
- Slc37a4: ISO from ClinVar PMID:28492532
- Slc39a7: ISO from ClinVar PMID:25741868
- Slc9a6: ISO from ClinVar PMID:25741868
- Slit2: ISO from ClinVar PMID:25741868
- Smarca2: ISO from ClinVar PMID:22366787
- Smarcal1 (SNF2 related chromatin remodeling annealing helicase 1): ISO from ClinVar PMID:25741868
- Snap25: ISO from ClinVar PMID:25741868
- Snx10: ISO from ClinVar PMID:25741868
- Sos1: ISO from ClinVar PMID:10675333
- Sp110: ISO from ClinVar PMID:25741868
- Spg11 (SPG11 vesicle trafficking associated, spatacsin): ISO from ClinVar PMID:19466474
- Spink1: ISO from ClinVar PMID:10691414
- Sptan1: ISO from ClinVar PMID:25741868
- Stat3: ISO from ClinVar PMID:16199547
- Suox: ISO from ClinVar PMID:25741868
- Taf1: ISO from ClinVar PMID:25741868
- Taf15: ISO from ClinVar PMID:25741868
- Tbc1d24: ISO from ClinVar PMID:24033266
- Tbc1d8b: ISO from ClinVar PMID:25741868
- Tbce: ISO from ClinVar PMID:16199547
- Tcn2 (transcobalamin 2): ISO from ClinVar PMID:25741868
- Tcof1: ISO from ClinVar PMID:25741868
- Tlr3 (toll-like receptor 3): ISO from ClinVar PMID:25741868
- Tmem67: ISO from ClinVar PMID:17160906
- Tmem70: ISO from ClinVar PMID:17576681
- Tnni3: ISO from ClinVar PMID:25741868
- Tp53: ISO from ClinVar PMID:16199547
- Trak1: ISO from ClinVar PMID:28492532
- Trappc9: ISO from ClinVar PMID:25741868
- Tsc2: ISO from ClinVar PMID:24033266
- Ttn: ISO from ClinVar PMID:23861362
- Ubr4 (ubiquitin protein ligase E3 component n-recognin 4): ISO from ClinVar PMID:25741868
- Uchl1: ISO from ClinVar PMID:25741868
- Upf3b: ISO from ClinVar PMID:25741868
- Usp18: ISO from ClinVar PMID:25741868
- Usp9x: ISO from ClinVar PMID:25741868
- Utp4: ISO from ClinVar PMID:28492532
- Vhl: ISO from ClinVar PMID:10102622
- Vps13a: ISO from ClinVar PMID:25741868
- Vps13b: ISO from ClinVar PMID:16648375
- Vps33a (VPS33A core subunit of CORVET and HOPS complexes): ISO from ClinVar PMID:25741868
- Vps33b: ISO from ClinVar PMID:25741868
- Wac: ISO from ClinVar PMID:25741868
- Washc5: ISO from ClinVar PMID:25741868
- Wdr1: ISO from ClinVar PMID:28492532
- Wdr36: ISO from ClinVar PMID:25741868
- Wfs1: ISO from ClinVar PMID:25741868
- Whrn: ISO from ClinVar PMID:24033266
- Xk: ISO from ClinVar PMID:25741868
- Xrcc4: ISO from ClinVar PMID:28492532
- Zfyve26: ISO from ClinVar PMID:25741868
- Zfyve27: ISO from ClinVar PMID:16826525

Genes annotated directly: ISO from ClinVar (4675):
4933427D14Rikl, Aaas, Aacs, Aak1, Aamp, Aasdh, Abca13, Abca2, Abca6, Abca7, Abca8, Abcb10, Abcb4, Abcb6, Abcb7, Abcc10, Abcc4, Abcc5, Abcc6, Abcd3, Abce1, Abcf1, Abcf3, Abcg1, Abcg2,
Abhd16a, Abhd18, Abhd3, Abi2, Abi3bp, Abl1, Abl2, Abtb1, Abtb3, Acacb, Acad10, Acadsb, Acadvl, Acan, Acap2, Acap3, Acat1, Acbd4, Acbd6, Accs, Ace2, Acer2, Acin1, Acly, Aco1,
Aco2, Acot11, Acp2, Acrbp, Acsl1, Acsl6, Actb, Actg1, Actg2, Actl6a, Actr10, Actr1a, Actr1b, Actr3, Actr5, Actr8, Acvr1c, Acvr2a, Adam2, Adam21, Adam22, Adam9, Adamts13, Adamts16, Adamts3,
Adamts6, Adamts8, Adamtsl2, Adamtsl3, Adap1, Adcy2, Adcy3, Adcy4, Adcy5, Adcy7, Adcy8, Adcy9, Adgra2, Adgrb2, Adgre1, Adgrf1, Adgrf3, Adgrf5, Adgrg1, Adgrg2, Adgrg4, Adgrg6, Adgrl1, Adgrl2, Adgrl3,
Adgrl4, Adgrv1, Adhfe1, Adi1, Adipor1, Adissp, Adm, Adnp2, Adss2, Afap1, Afap1l1, Afap1l2, Afdn, Aff1, Aff2, Aff3, Aff4, Afg1l, Afg2a, Afg3l2, Afm, Agbl1, Ager, Agfg2, Agk,
Ago2, Agpat4, Agpat5, Agps, Agrn, Agtpbp1, Agtrap, Agxt2, Ahcy, Ahdc1, Ahsa1, Aif1, Aif1l, Ajuba, Ak7, Ak9, Akap12, Akap14, Akap17a, Akap3, Akap4, Akap6, Akap7, Akap8l, Aknad1,
Akr1b10, Akr1c2, Aktip, Alas2, Alcam, Aldh16a1, Aldh1a1, Aldh2, Aldh3a2, Aldh7a1, Aldh9a1, Alg1, Alg10, Alg13, Alg3, Alk, Alms1, Alox15b, Alpi, Alpk1, Alpk2, Alpk3, Alpl, Als2, Als2cl,
Ambra1, Amd1, Amer1, Ammecr1, Ammecr1l, Amot, Ampd2, Ampd3, Amt, Amtn, Anapc1, Anapc2, Anapc4, Anapc5, Ankar, Ankdd1a, Ankfy1, Ankib1, Ankle2, Ankra2, Ankrd10, Ankrd17, Ankrd22, Ankrd28, Ankrd31,
Ankrd44, Ankrd46, Anks1a, Anks6, Ankzf1, Anln, Ano4, Ano5, Ano8, Anp32e, Antxr1, Anxa1, Anxa10, Anxa2, Anxa4, Anxa5, Anxa6, Aox1, Ap1ar, Ap1b1, Ap1s2, Ap2a1, Ap3b1, Ap3s1, Ap5m1,
Apba2, Apbb2, Apbb3, Apc, Apeh, Apex2, Aph1a, Apln, Aplp1, Aplp2, Apobec3, Apoc1, Apod, Apoo, Apool, Appbp2, Appl1, Appl2, Aprt, Aqp3, Aqr, Ar, Araf, Arap1, Arap2,
Arf3, Arfgap1, Arfgap2, Arfgef1, Arfgef2, Arfgef3, Arfip1, Arfip2, Arhgap15, Arhgap23, Arhgap24, Arhgap25, Arhgap26, Arhgap28, Arhgap29, Arhgap30, Arhgap39, Arhgap4, Arhgap42, Arhgap6, Arhgap9, Arhgef10l, Arhgef11, Arhgef12, Arhgef16,
Arhgef18, Arhgef2, Arhgef25, Arhgef28, Arhgef3, Arhgef37, Arhgef39, Arhgef4, Arhgef40, Arhgef6, Arid1b, Arid3a, Arid3b, Arid4b, Arih1, Arl10, Arl13b, Arl14ep, Arl16, Arl6, Arl8a, Arl9, Armc1, Armc9, Armcx1,
Armcx2, Armcx3, Armcx6, Armh1, Arpc1a, Arpc2, Arpp21, Arr3, Arrb1, Arrb2, Arrdc1, Arrdc4, Arsl, Art3, Art5, Arv1, Arvcf, Asap1, Asap2, Asap3, Asb11, Asb12, Asb15, Asb2, Asb9,
Ascc1, Ascc2, Ash1l, Asic3, Asmt, Asmtl, Asnsd1, Asph, Aspm, Aspscr1, Ass1, Aste1, Astn2, Asxl1, Asxl2, Atad1, Atad2, Atad5, Atat1, Atf1, Atf2, Atf6, Atg12, Atg13, Atg16l1,
Atg16l2, Atg2a, Atg2b, Atg3, Atg4a, Atg7, Atg9a, Atg9b, Atic, Atl2, Atn1, Atoh8, Atosa, Atp10b, Atp10d, Atp11a, Atp11b, Atp11c, Atp13a1, Atp13a2, Atp1a2, Atp1b1, Atp1b3, Atp1b4, Atp2a2,
Atp2a3, Atp2b2, Atp2b3, Atp2b4, Atp2c1, Atp5f1a, Atp5f1b, Atp5me, Atp5mj, Atp5mj-ps1, Atp5pb, Atp6ap1, Atp6v0c, Atp6v0e1, Atp6v0e2, Atp6v1b1, Atp6v1b2, Atp6v1e1, Atp7a, Atp7b, Atp8a1, Atr, Atrx, Atxn1, Atxn1l,
Atxn7, Atxn7l1, Auh, Aup1, Aurka, Auts2, Avl9, Avpr1a, Avpr2, Awat1, Axin1, Azin1, Azin2, B2m, B3galnt1, B3glct, B4galnt2, B4galnt3, B4galt1, B4galt7, B9d1, Babam1, Babam2, Bach2, Bag1,
Bag6, Bahcc1, Baiap3, Bambi, Bank1, Batf3, Bax, Baz1a, Baz2a, Baz2b, Bbc3, Bbs1, Bbx, Bcam, Bcap31, Bcas2, Bcat2, Bckdha, Bcl11a, Bcl2l14, Bcl9l, Bclaf1, Bclaf3, Bcorl1, Bcr,
Bcs1l, Bdh2, Bdkrb2, Bdp1, Bend2, Bend7, Best2, Bex1, Bex2, Bex3, Bex4, Bex5l1, Bhmt, Bicd1, Bicra, Bin1, Bin2, Bin3, Birc6, Blnk, Bloc1s2, Bloc1s3, Bltp1, Bltp2, Bltp3a,
Bmp15, Bmp2k, Bmp3, Bmp5, Bmp6, Bmpr1b, Bmx, Bnc2, Bnip1, Bod1l1, Bpgm, Bpifb4, Brcc3, Brd2, Brd3, Brd4, Brd7, Brd9, Brms1, Brox, Brpf1, Brpf3, Brs3, Brsk2, Brwd1,
Bsdc1, Bsg, Bst1, Btaf1, Btbd16, Btbd2, Btbd8, Btg4, Btk, Btn1a1, Btn2a2, Btnl9, Bud23, Bzw2, C10h16orf89, C13h2orf76, C1galt1, C1galt1c1, C1h10orf120, C1h10orf88, C1rl, C2, C2h1orf52, C2h1orf54, C2h4orf46,
C2h5orf34, C3h20orf96, C3h9orf78, C5ar1, C5h1orf159, C5h1orf174, C5h8orf34, C7, C7h12orf56, C7h12orf75, C7h22orf23, C8h3orf18, C9h2orf69, C9orf72, Ca10, Ca12, Caap1, Cab39, Cacna1d, Cacna1f, Cacna2d2, Cacna2d3, Cacnb1, Cacnb3, Cacnb4,
Cacng6, Cad, Cadm3, Cadm4, Cadps, Cadps2, Cage1, Calcoco2, Cald1, Calm1, Calm2, Calm3, Calr, Calu, Camk1g, Camk2b, Camk2d, Camk2g, Camk4, Camkk1, Camkmt, Camsap2, Camsap3, Camta2, Cand1,
Cand2, Cap1, Capg, Capn1, Capn11, Capn12, Capn2, Capn6, Capn7, Capn9, Capns1, Caps2, Capza1, Capzb, Card14, Card6, Carf, Carmil1, Cars2, Casd1, Casp2, Casp7, Casp9, Cass4, Cast,
Castor1, Cat, Catsper2, Catspere, Catspert, Cbfa2t2, Cblb, Cbll1, Cbs, Cbx7, Cc2d1a, Cc2d1b, Cc2d2a, Ccar1, Ccbe1, Ccdc12, Ccdc120, Ccdc146, Ccdc158, Ccdc159, Ccdc160, Ccdc167, Ccdc17, Ccdc178, Ccdc18,
Ccdc186, Ccdc22, Ccdc25, Ccdc28a, Ccdc28b, Ccdc34, Ccdc50, Ccdc61, Ccdc66, Ccdc68, Ccdc69, Ccdc78, Ccdc82, Ccdc88b, Ccdc9, Ccdc93, Ccdc9b, Cchcr1, Cckar, Ccl20, Ccn4, Ccnb1, Ccnb3, Ccnd1, Ccnd2,
Ccndbp1, Ccng2, Ccnh, Ccnq, Ccny, Ccser1, Ccser2, Cct4, Cct5, Cct6b, Cct7, Ccz1, Cd151, Cd163, Cd164, Cd2ap, Cd300a, Cd40, Cd40lg, Cd47, Cd55, Cd6, Cd74, Cd99, Cd99l2,
Cdan1, Cdc123, Cdc14b, Cdc25b, Cdc37l1, Cdc40, Cdc42, Cdc42bpa, Cdc50a, Cdc5l, Cdc6, Cdc7, Cdc73, Cdca7l, Cdca8, Cdcp2, Cdh12, Cdh16, Cdh17, Cdh23, Cdh26, Cdh4, Cdh6, Cdh7, Cdhr2,
Cdip1, Cdk16, Cdk19, Cdk5rap2, Cdk5rap3, Cdk7, Cdkn2aip, Cdpf1, Cds2, Cdyl, Cebpz, Cel, Celf1, Celf3, Cemip2, Cenpc, Cenpi, Cenpo, Cenpp, Cenpt, Cep104, Cep120, Cep131, Cep20, Cep295,
Cep350, Cep44, Cep57, Cep68, Cep85, Cept1, Cerkl, Cers2, Cers4, Cert1, Ces3a, Cetn2, Cfap206, Cfap221, Cfap36, Cfap410, Cfap47, Cfap65, Cfap68, Cfap69, Cfap77, Cfi, Cfl1, Cflar, Cfp,
Cftr, Cgnl1, Chac1, Chaf1b, Chd1, Chd3, Chd4, Chd5, Chd6, Chd7, Cherp, Chgb, Chi3l1, Chic1, Chic2, Chka, Chm, Chmp2a, Chmp2b, Chmp4b, Chmp6, Chn2, Chpf, Chrd, Chrdl1,
Chrna7, Chrnd, Chrne, Chst7, Chtf18, Chuk, Ciapin1, Cib1, Cibar1, Cimap1b, Cimap1c, Cimip2c, Cip2a, Ciroz, Cirsr, Cisd1, Cited1, Ckap5, Ckb, Clasp1, Clasp2, Clasrp, Clcc1, Clcn3, Clcn5,
Clcn6, Clcnka, Cldn2, Cldnd1, Clec16a, Clhc1, Clic2, Clip1, Clip2, Clk1, Clk2, Clmn, Clnk, Clptm1l, Clrn2, Clrn3, Clstn1, Clstn2, Clta, Cltc, Cltrn, Clu, Cma1, Cmbl, Cmc1,
Cmc4, Cmip, Cmtm5, Cmtm7, Cmya5, Cnbd1, Cngb1, Cnih2, Cnih4, Cnksr2, Cnn2, Cnn3, Cnnm2, Cnnm3, Cnot1, Cnot12, Cnot6, Cnot6l, Cnr1, Cnrip1, Cntln, Cntn3, Cntn4, Cntnap3, Cntrl,
Cobll1, Cog5, Col12a1, Col14a1, Col15a1, Col16a1, Col18a1, Col19a1, Col1a1, Col1a2, Col22a1, Col25a1, Col27a1, Col3a1, Col4a4, Col5a1, Col5a2, Col5a3, Col7a1, Col9a2, Col9a3, Colec12, Commd4, Commd5, Commd7,
Commd9, Comt, Copa, Copb1, Copb2, Cope, Cops4, Cops6, Cops8, Copz1, Copz2, Coq4, Coq8b, Coq9, Coro1c, Cox10, Cox11, Cox5a, Cox6a2, Cox7b, Cox7c, Cpd, Cpeb3, Cped1, Cpn1,
Cpne3, Cpped1, Cpsf1, Cpsf3, Cpxcr1, Cpz, Crabp2, Cracr2a, Creb1, Creb3, Creb3l2, Creb5, Crebbp, Crebl2, Crebrf, Creld1, Crispld2, Crmp1, Crnkl1, Crocc, Crtac1, Crtc1, Cry1, Cryab, Crybg1,
Crybg3, Cryz, Cryzl1, Csde1, Csf1r, Csf2ra, Csgalnact1, Csgalnact2, Csmd1, Csmd2, Csmd3, Csn3, Csnk1a1, Csnk1g2, Csnk1g3, Csnk2b, Cspp1, Csrp1, Cstf2, Ctag2, Ctc1, Ctdp1, Ctdsp1, Ctdsp2, Ctdspl,
Ctif, Ctnnb1, Ctnnbl1, Ctns, Ctps1, Ctps2, Ctsa, Ctsb, Ctsh, Cttnbp2, Cul3, Cul7, Cul9, Cuta, Cutc, Cux1, Cwc27, Cwf19l2, Cx3cl1, Cxcl14, Cxhxorf38, Cxhxorf58, Cxhxorf66, Cxxc1, Cyb5a,
Cyb5b, Cyb5r1, Cybrd1, Cyfip1, Cyfip2, Cylc1, Cyp20a1, Cyp26c1, Cyp2d4, Cyp39a1, Cyp4f1, Cyp7a1, Cyria, Cyrib, Cysltr1, Cyth1, Czib, Dab2, Dab2ip, Dach2, Daglb, Dalrd3, Dap, Dap3, Dars1,
Dazap1, Dbn1, Dbx1, Dcaf1, Dcaf10, Dcaf12l1, Dcaf17, Dcaf8, Dcbld1, Dcbld2, Dcdc1-ps1, Dchs2, Dck, Dclre1b, Dcp2, Dctd, Dctn2, Dctn4, Dcx, Ddah2, Ddb1, Ddhd1, Ddhd2, Ddi2, Ddost,
Ddr1, Ddrgk1, Ddx1, Ddx11, Ddx18, Ddx23, Ddx31, Ddx3y, Ddx42, Ddx46, Ddx51, Ddx55, Ddx60, Deaf1, Decr1, Dedd2, Defb1, Degs2, Dennd11, Dennd1b, Dennd1c, Dennd2a, Dennd2c, Dennd3, Dennd4b,
Dennd4c, Dennd5a, Dennd6b, Depdc1b, Deptor, Derl1, Desi1, Dgat2l6, Dgka, Dgkh, Dgki, Dgkk, Dgkz, Dhcr24, Dhcr7, Dhh, Dhps, Dhrsx, Dhx30, Dhx35, Dhx36, Dhx57, Dhx58, Dhx8, Dhx9,
Diaph2, Dido1, Dimt1, Dip2a, Dipk2b, Dis3, Disp2, Dkc1, Dkk3, Dlat, Dlc1, Dlg1, Dlg3, Dll1, Dlst, Dmgdh, Dmkn, Dmrt2, Dmtf1, Dmtn, Dmwd, Dmxl1, Dmxl2, Dnaaf10, Dnaaf5,
Dnaaf6, Dnaaf9, Dnah1, Dnah12, Dnah14, Dnah3, Dnah6, Dnah7, Dnai4, Dnaja1, Dnaja2, Dnajb4, Dnajb5, Dnajb6, Dnajc10, Dnajc11, Dnajc15, Dnajc16, Dnajc17, Dnajc21, Dnajc27, Dnajc4, Dnajc7, Dnajc8, Dnase1l1,
Dnase2, Dnd1, Dner, Dnhd1, Dnm1l, Dnm2, Dnpep, Dnttip1, Dock1, Dock10, Dock11, Dock2, Dock3, Dock4, Dock5, Dock6, Dock7, Dock9, Dolpp1, Dop1a, Dpcd, Dph1, Dph7, Dpm1, Dpm2,
Dpp4, Dpp6, Dpy19l1, Dpy19l2, Dpy19l4, Dpysl2, Drap1, Draxin, Drc3, Drosha, Drp2, Dsp, Dst, Dtnb, Dtnbp1, Dtwd2, Dtx2, Duox1, Dus1l, Dus3l, Dusp10, Dusp11, Dusp12, Dusp15, Dusp19,
Dusp22, Dusp23, Dusp7, Dusp9, Dut, Dvl3, Dym, Dync1i1, Dync1i2, Dync1li1, Dync1li2, Dync2i1, Dync2li1, Dynlt1, Dynlt2b, Dynlt3, Dynlt5, Dyrk1a, Dyrk1b, Dysf, Dzip1l, Dzip3, E2f3, E2f4, E4f1,
Ears2, Ebag9, Ebf2, Ebf3, Ebp, Ecd, Ece1, Ech1, Echdc2, Ecpas, Ect2, Eda, Eda2r, Edc4, Edem1, Edem3, Eea1, Eef1a1, Eef1d, Eef2, Eef2kmt, Eefsec, Eeig1, Efcab12, Efcab6,
Efemp2, Efhc2, Efnb1, Eftud2, Egfl6, Egfr, Egln3, Egr2, Ehbp1, Ehmt2, Eif1ad, Eif1ax, Eif2a, Eif2ak1, Eif2ak3, Eif2ak4, Eif2b1, Eif2b2, Eif2b4, Eif2d, Eif2s3, Eif3a, Eif3b, Eif3d, Eif3e,
Eif3h, Eif3i, Eif4a2, Eif4a3, Eif4e2, Eif4ebp1, Eif4g3, Eif5a, Eif5b, Eipr1, Elac2, Elf1, Elf2, Elf4, Elfn1, Elk1, Elk4, Elmo2, Elmod1, Elmod2, Elmod3, Elovl2, Elp1, Elp3, Emc10,
Emc3, Emc7, Emc8, Emd, Eme2, Emg1, Eml2, Eml4, Eml6, Enc1, Endov, Eno1, Enoph1, Enosf1, Enox2, Enpp1, Enpp2, Entpd2, Entpd6, Entrep3, Eola1, Ep300, Ep400, Epb41, Epb41l2,
Epb41l3, Epb41l4a, Epb41l4b, Epb41l5, Epc1, Epc2, Epcam, Epha1, Epha2, Epha5, Epha6, Epha7, Ephb1, Ephb3, Ephb4, Ephb6, Ephx2, Epn1, Eps15, Eps8, Epsti1, Eqtn, Eral1, Erap1, Erbb2,
Erbb4, Erbin, Ercc1, Ercc3, Ercc8, Erf, Ergic3, Eri1, Eri3, Erich1, Erich6b, Ero1a, Ero1b, Erp44, Esam, Esco1, Espl1, Espn, Espnl, Esrp1, Esrp2, Esrrg, Ess2, Esyt1, Esyt2,
Etaa1, Etf1, Etfb, Etfdh, Etnk2, Etv6, Evi5, Evi5l, Ewsr1, Exo5, Exoc1, Exoc3l1, Exoc4, Exoc5, Exoc6, Exoc6b, Exoc7, Exosc7, Exosc8, Exosc9, Extl3, Ezh2, Ezr, F9, Faah,
Fabp3, Faf1, Faf2, Faim, Fam110b, Fam114a1, Fam117b, Fam120a, Fam120c, Fam131a, Fam133b, Fam135a, Fam13b, Fam13c, Fam162a, Fam174a, Fam177a1, Fam184a, Fam184b, Fam185a, Fam186a, Fam193b, Fam199x, Fam20b, Fam217a,
Fam221a, Fam228b, Fam234b, Fam32a, Fam3a, Fam3b, Fam50a, Fam76a, Fam8a1, Farp1, Farsb, Fas, Fasn, Fastk, Fastkd1, Fat2, Fat3, Fat4, Fbf1, Fbl, Fbln1, Fbn2, Fbrsl1, Fbxl16, Fbxl18,
Fbxl19, Fbxl6, Fbxo10, Fbxo11, Fbxo16, Fbxo2, Fbxo25, Fbxo28, Fbxo32, Fbxo34, Fbxo38, Fbxo41, Fbxo45, Fbxo6, Fbxo8, Fbxo9, Fbxw7, Fcamr, Fcer1g, Fcf1, Fcgr2b, Fcgr3a, Fdft1, Fdxacb1, Fer,
Fer1l5, Fermt2, Fez1, Fgb, Fgd1, Fgd2, Fgd3, Fgd4, Fgd6, Fgf11, Fgf13, Fgf21, Fgfr1, Fggy, Fgl1, Fh, Fhad1, Fhdc1, Fhip2a, Fhl1, Fhod1, Fhod3, Fig4, Fis1, Fkbp10,
Fkbp15, Fkbp1b, Fkbp9, Fktn, Flii, Flnb, Flot1, Fmn2, Fmo4, Fmr1, Fmr1nb, Fn1, Fnbp4, Fndc3a, Fndc3b, Fndc4, Fndc5, Folh1, Foxi1, Foxj3, Foxk1, Foxn1, Foxo4, Foxp1, Foxp2

Identifier: DOID:0050387
Parent terms: is a hereditary renal cell carcinoma
